Carnitine O-palmitoyltransferase I (CPT1B)
Therapeutic Target Database, successful target

Gene: CPT1B
Synonyms: KIAA1670; Carnitine palmitoyltransferase I-like protein; Carnitine palmitoyltransferase I; Carnitine palmitoyltransferase 1B; Carnitine palmitoyl-transferase I; Carnitine o-palmitoyltransferase-1; Carnitine O-palmitoyltransferase I, muscle isoform; Carnitine O-palmitoyltransferase 1, muscle isoform; CPTI-M; CPTI-L; CPT1-M; CPT-1; CPT I; CPT
Class: Acyltransferase
EC number: EC 2.3.1.21
Function: mitochondrial outer membrane, mitochondrion, carnitine O-palmitoyltransferase activity, carnitine metabolic process, carnitine shuttle, fatty acid beta-oxidation, long-chain fatty acid transport.

Drugs by highest clinical status
Approved: Perhexiline (inhibitor); Levacecarnine hci (activator)
Discontinued in Phase 1: SDZ-CPI-975 (inhibitor)
Terminated: Etomoxir (modulator); DB-200 (inhibitor)
Investigative: C75 (activator)
